Learning Disorders
Homo sapiens, Enrichr library DisGeNET

Set type: genes associated with a disease
Resource: https://www.disgenet.org

Genes (35):
- POR (cytochrome p450 oxidoreductase)
- HMOX1 (heme oxygenase 1)
- BCL2 (BCL2 apoptosis regulator)
- PNOC (prepronociceptin)
- GSC2 (goosecoid homeobox 2)
- CAMKMT (calmodulin-lysine N-methyltransferase)
- DYX8 (dyslexia susceptibility 8)
- TH (tyrosine hydroxylase)
- HTR7 (5-hydroxytryptamine receptor 7)
- MAPT (microtubule associated protein tau)
- APOD (apolipoprotein D)
- TRH (thyrotropin releasing hormone)
- PSEN1 (presenilin 1)
- HTR1A (5-hydroxytryptamine receptor 1A)
- IL1B (interleukin 1 beta)
- MECP2 (methyl-CpG binding protein 2)
- SLC17A7 (solute carrier family 17 member 7)
- VEGFA (vascular endothelial growth factor A)
- GTS (Gilles de la Tourette syndrome)
- APP (amyloid beta precursor protein)
- KIAA0319L (KIAA0319 like)
- KL (klotho)
- GRIA1 (glutamate ionotropic receptor AMPA type subunit 1)
- SYP (synaptophysin)
- ACHE (acetylcholinesterase (Yt blood group))
- RNF135 (ring finger protein 135)
- IL1RN (interleukin 1 receptor antagonist)
- EPM2A (EPM2A glucan phosphatase, laforin)
- PDE1B (phosphodiesterase 1B)
- MICU1 (mitochondrial calcium uptake 1)
- SLC17A6 (solute carrier family 17 member 6)
- SIGMAR1 (sigma receptor chaperone 1)
- NF1 (neurofibromin 1)
- PRKN (parkin RBR E3 ubiquitin protein ligase)
- ELAVL4 (ELAV like RNA binding protein 4)
